Organism: Homo sapiens
Source: TFLink, small- and large-scale evidence

Targets (2):
- CHD2 (chromodomain helicase DNA binding protein 2)
- ZNF280B (zinc finger protein 280B)

Transcription factor: XRCC3 (X-ray repair cross complementing 3)
